# Enthesitis-Related Arthritis

Organism: Homo sapiens
Source: DisGeNET, all sources
Class: Disease or Syndrome

Score below 0.1, mostly text-mined (42):
- TNF (tumor necrosis factor)
- CRP (C-reactive protein)
- HLA-B (major histocompatibility complex, class I, B)
- HLA-G (major histocompatibility complex, class I, G)
- IL6 (interleukin 6)
- TLR2 (toll like receptor 2)
- ERAP1 (endoplasmic reticulum aminopeptidase 1)
- ACR (acrosin)
- CCR5 (C-C motif chemokine receptor 5)
- DBP (D-box binding PAR bZIP transcription factor)
- ESR1 (estrogen receptor 1)
- IL1A (interleukin 1 alpha)
- IL1B (interleukin 1 beta)
- CXCL8 (C-X-C motif chemokine ligand 8)
- IL9 (interleukin 9)
- IL12A (interleukin 12A)
- IRAK1 (interleukin 1 receptor associated kinase 1)
- MEFV (MEFV innate immunity regulator, pyrin)
- MMP8 (matrix metallopeptidase 8)
- PDCD1 (programmed cell death 1)
- PTPN12 (protein tyrosine phosphatase non-receptor type 12)
- CCL8 (C-C motif chemokine ligand 8)
- TLR1 (toll like receptor 1)
- TLR3 (toll like receptor 3)
- TLR4 (toll like receptor 4)
- TLR5 (toll like receptor 5)
- TRAF6 (TNF receptor associated factor 6)
- VIP (vasoactive intestinal peptide)
- URI1 (URI1 prefoldin like chaperone)
- CD163 (CD163 molecule)
- MALT1 (MALT1 paracaspase)
- ERAL1 (Era like 12S mitochondrial rRNA chaperone 1)
- IL22 (interleukin 22)
- GDE1 (glycerophosphodiester phosphodiesterase 1)
- AGBL2 (AGBL carboxypeptidase 2)
- IL33 (interleukin 33)
- IL23R (interleukin 23 receptor)
- SERPINA13P (serpin family A member 13, pseudogene)
- MIR146A (microRNA 146a)
- MIR21 (microRNA 21)
- MIR223 (microRNA 223)
- CCR2 (C-C motif chemokine receptor 2)

UMLS: C3495919
